Gene set: c21-steroid hormone biosynthetic process
Species: Homo sapiens
Database: Harmonizome dataset GO Biological Process Annotations 2015
Description: The chemical reactions and pathways resulting in the formation of C21-steroid hormones, steroid compounds containing 21 carbons which function as hormones. (Gene Ontology, GO_0006700)
Link: http://amigo.geneontology.org/amigo/term/GO:0006700
Set type: biological process

Genes (14):
- ADM (adrenomedullin)
- AKR1B1 (aldo-keto reductase family 1 member B)
- CACNA1H (calcium voltage-gated channel subunit alpha1 H)
- CYP11A1 (cytochrome P450 family 11 subfamily A member 1)
- CYP11B1 (cytochrome P450 family 11 subfamily B member 1)
- CYP11B2 (cytochrome P450 family 11 subfamily B member 2)
- FDX1 (ferredoxin 1)
- FDX2 (ferredoxin 2)
- FDXR (ferredoxin reductase)
- FSHB (follicle stimulating hormone subunit beta)
- LHB (luteinizing hormone subunit beta)
- STAR (steroidogenic acute regulatory protein)
- STARD3 (StAR related lipid transfer domain containing 3)
- STARD5 (StAR related lipid transfer domain containing 5)
